Organism: Rattus norvegicus
Source: Gene Ontology annotations
Aspect: biological process
Evidence codes: IBA biological aspect of ancestor; IDA direct assay; IEA electronic annotation; IMP mutant phenotype; ISO sequence orthology; ISS sequence or structural similarity

Genes annotated directly (18):
- Actr3 (actin related protein 3): involved in, IMP PMID:20739464
- Cdk5r1 (cyclin-dependent kinase 5 regulatory subunit 1): acts upstream of or within, ISO
- Chp1 (calcineurin-like EF-hand protein 1): involved in, ISS
- Myo1c (myosin 1C): acts upstream of or within, ISO
- Grin2a (glutamate ionotropic receptor NMDA type subunit 2A): involved in, IMP PMID:23678131
- Ank3 (ankyrin 3): involved in, IMP PMID:18180363
- Cemip (cell migration inducing hyaluronidase 1): involved in, ISS; IEA; ISO
- Ccl2 (C-C motif chemokine ligand 2): involved in, IDA PMID:22222817
- Hpca (hippocalcin): involved in, IDA PMID:23142228
- Tent2 (terminal nucleotidyltransferase 2): involved in, IMP PMID:23678131
- Kcnb1 (potassium voltage-gated channel subfamily B member 1): involved in, IDA PMID:12954870; IEA; ISO
- Fyn (FYN proto-oncogene, Src family tyrosine kinase): involved in, IEA; ISO
- Pak1 (p21 (RAC1) activated kinase 1): involved in, IMP PMID:25199455
- Prnp (prion protein): involved in, IEA; ISO
- Arpc2 (actin related protein 2/3 complex, subunit 2): involved in, IMP PMID:20739464
- Cacnb3 (calcium voltage-gated channel auxiliary subunit beta 3): involved in, IMP PMID:20478999
- Tcaf1 (TRPM8 channel-associated factor 1): involved in, IBA; ISO
- Cdk5 (cyclin-dependent kinase 5): acts upstream of or within, ISO

Genes annotated directly: involved in, ISO (8):
- Itgb1bp1 (integrin subunit beta 1 binding protein 1)
- C2cd5 (C2 calcium-dependent domain containing 5)
- Mtcl1 (microtubule crosslinking factor 1)
- Tcaf2 (TRPM8 channel associated factor 2)
- Mief2 (mitochondrial elongation factor 2)
- Hras (HRas proto-oncogene, GTPase)
- Itgam (integrin subunit alpha M)
- Stom (stomatin)

Genes annotated directly: involved in, ISS; ISO (5):
Akt2, Cib1, Erbb2, Mief1, Pdzk1

Shown not to apply (2):
- Mief1 : involved in, ISO
- Mief2 : involved in, ISO

GO term: positive regulation of protein targeting to membrane
Any process that increases the frequency, rate or extent of the process of directing proteins towards a membrane, usually using signals contained within the protein.
Identifier: GO:0090314
Parent terms: is a positive regulation of cellular process; is a regulation of protein targeting to membrane; is a positive regulation of establishment of protein localization
Regulates: positively regulates protein targeting to membrane
